Disease: Majeed syndrome
Species: Homo sapiens
Database: Orphanet rare diseases and associated genes
Description: Majeed syndrome is a rare genetic multisystemic disorder characterized by chronic recurrent multifocal osteomyelitis, congenital dyserythropoietic anemia, which may be accompanied by neutrophilic dermatosis.
Identifier: ORPHA:77297
Parent terms: is a Genetic inflammatory or rheumatoid-like osteoarthropathy; is a Genetic autoinflammatory syndrome with skin involvement; is a Constitutional dyserythropoietic anemia; is a Autoinflammatory syndrome with immune deficiency; is a Rare hereditary autoinflammatory disease; is a Autoinflammatory syndrome with skin involvement; is a Pyogenic autoinflammatory syndrome; is a Pyogenic autoinflammatory syndrome of childhood

Associated genes (1):
- LPIN2 (lipin 2): disease-causing germline mutation(s)
